Gene list: BTK
Organism: Homo sapiens
Source: Harmonizome dataset Hub Proteins Protein-Protein Interactions
Set type: hub protein
Association: protein-hub protein associations from aggregated protein-protein interaction data
Measurement: association by data aggregation
Bruton agammaglobulinemia tyrosine kinase. The protein encoded by this gene plays a crucial role in B-cell development. Mutations in this gene cause X-linked agammaglobulinemia type 1, which is an immunodeficiency characterized by the failure to produce mature B lymphocytes, and associated with a failure of Ig heavy chain rearrangement. Alternative splicing results in multiple transcript variants encoding different isoforms. [provided by RefSeq, Dec 2013] (NCBI Entrez Gene Database, 695)
Link: http://www.ncbi.nlm.nih.gov/gene/695

Genes (127):
- ABL1 (ABL proto-oncogene 1, non-receptor tyrosine kinase)
- ACTA1 (actin alpha 1, skeletal muscle)
- ACTC1 (actin alpha cardiac muscle 1)
- ACTN1 (actinin alpha 1)
- AFG3L2 (AFG3 like matrix AAA peptidase subunit 2)
- ALDOA (aldolase, fructose-bisphosphate A)
- AP3B1 (adaptor related protein complex 3 subunit beta 1)
- ARHGAP17 (Rho GTPase activating protein 17)
- ARID3A (AT-rich interaction domain 3A)
- ATP5F1A (ATP synthase F1 subunit alpha)
- ATP5F1B (ATP synthase F1 subunit beta)
- BCAR1 (BCAR1 scaffold protein, Cas family member)
- BCL2L11 (BCL2 like 11)
- BLNK (B cell linker)
- BMX (BMX non-receptor tyrosine kinase)
- BTK (Bruton tyrosine kinase)
- CAV1 (caveolin 1)
- CBL (Cbl proto-oncogene)
- CBLB (Cbl proto-oncogene B)
- CBX1 (chromobox 1)
- CD19 (CD19 molecule)
- CD40 (CD40 molecule)
- CMTM3 (CKLF like MARVEL transmembrane domain containing 3)
- DAPP1 (dual adaptor of phosphotyrosine and 3-phosphoinositides 1)
- DBN1 (drebrin 1)
- DDX3X (DEAD-box helicase 3 X-linked)
- DDX5 (DEAD-box helicase 5)
- DOK2 (docking protein 2)
- EEF1A2 (eukaryotic translation elongation factor 1 alpha 2)
- EFS (embryonal Fyn-associated substrate)
- EPOR (erythropoietin receptor)
- EWSR1 (EWS RNA binding protein 1)
- FAS (Fas cell surface death receptor)
- FASLG (Fas ligand)
- FCER1G (Fc epsilon receptor Ig)
- FLNA (filamin A)
- FTL (ferritin light chain)
- FYN (FYN proto-oncogene, Src family tyrosine kinase)
- GAPDH (glyceraldehyde-3-phosphate dehydrogenase)
- GLUL (glutamate-ammonia ligase)
- GNA12 (G protein subunit alpha 12)
- GNAQ (G protein subunit alpha q)
- GNG2 (G protein subunit gamma 2)
- GRB2 (growth factor receptor bound protein 2)
- GTF2I (general transcription factor IIi)
- H2AZ1 (H2A.Z variant histone 1)
- HADHA (hydroxyacyl-CoA dehydrogenase trifunctional multienzyme complex subunit alpha)
- HCK (HCK proto-oncogene, Src family tyrosine kinase)
- HRNR (hornerin)
- IBTK (inhibitor of Bruton tyrosine kinase)
- IGF1R (insulin like growth factor 1 receptor)
- IGHMBP2 (immunoglobulin mu DNA binding protein 2)
- IRAK1 (interleukin 1 receptor associated kinase 1)
- IRF2 (interferon regulatory factor 2)
- ITK (IL2 inducible T cell kinase)
- JAK1 (Janus kinase 1)
- JAK2 (Janus kinase 2)
- KCMF1 (potassium channel modulatory factor 1)
- KHDRBS1 (KH RNA binding domain containing, signal transduction associated 1)
- KIT (KIT proto-oncogene, receptor tyrosine kinase)
- KRT5 (keratin 5)
- LCK (LCK proto-oncogene, Src family tyrosine kinase)
- LOX (lysyl oxidase)
- LUC7L3 (LUC7 like 3 pre-mRNA splicing factor)
- LYN (LYN proto-oncogene, Src family tyrosine kinase)
- MAN2B1 (mannosidase alpha class 2B member 1)
- MED28 (mediator complex subunit 28)
- MLLT1 (MLLT1 super elongation complex subunit)
- MRC1 (mannose receptor C-type 1)
- MYD88 (MYD88 innate immune signal transduction adaptor)
- MYLK2 (myosin light chain kinase 2)
- NDUFS1 (NADH:ubiquinone oxidoreductase core subunit S1)
- NOP53 (NOP53 ribosome biogenesis factor)
- PFKP (phosphofructokinase, platelet)
- PIK3AP1 (phosphoinositide-3-kinase adaptor protein 1)
- PIK3CD (phosphatidylinositol-4,5-bisphosphate 3-kinase catalytic subunit delta)
- PIK3R1 (phosphoinositide-3-kinase regulatory subunit 1)
- PIN1 (peptidylprolyl cis/trans isomerase, NIMA-interacting 1)
- PIP4K2A (phosphatidylinositol-5-phosphate 4-kinase type 2 alpha)
- PIP4K2B (phosphatidylinositol-5-phosphate 4-kinase type 2 beta)
- PIP4K2C (phosphatidylinositol-5-phosphate 4-kinase type 2 gamma)
- PIP5K1A (phosphatidylinositol-4-phosphate 5-kinase type 1 alpha)
- PIP5K1B (phosphatidylinositol-4-phosphate 5-kinase type 1 beta)
- PIP5K1C (phosphatidylinositol-4-phosphate 5-kinase type 1 gamma)
- PLCG1 (phospholipase C gamma 1)
- PLCG2 (phospholipase C gamma 2)
- POTEKP (POTE ankyrin domain family member K, pseudogene)
- PPM1G (protein phosphatase, Mg2+/Mn2+ dependent 1G)
- PPP3CB (protein phosphatase 3 catalytic subunit beta)
- PRKCA (protein kinase C alpha)
- PRKCB (protein kinase C beta)
- PRKCE (protein kinase C epsilon)
- PRKCQ (protein kinase C theta)
- PRKCZ (protein kinase C zeta)
- PRKD1 (protein kinase D1)
- PTPN6 (protein tyrosine phosphatase non-receptor type 6)
- PXN (paxillin)
- RELA (RELA proto-oncogene, NF-kB subunit)
- RPL7 (ribosomal protein L7)
- RPS3 (ribosomal protein S3)
- RPS6KB1 (ribosomal protein S6 kinase B1)
- RPS6KB2 (ribosomal protein S6 kinase B2)
- SFPQ (splicing factor proline and glutamine rich)
- SH2B2 (SH2B adaptor protein 2)
- SH3BP5 (SH3 domain binding protein 5)
- SMARCE1 (SWI/SNF related BAF chromatin remodeling complex subunit E1)
- SPTA1 (spectrin alpha, erythrocytic 1)
- STAT3 (signal transducer and activator of transcription 3)
- STAT5A (signal transducer and activator of transcription 5A)
- SYK (spleen associated tyrosine kinase)
- TEC (tec protein tyrosine kinase)
- TICAM1 (TIR domain containing adaptor molecule 1)
- TIRAP (TIR domain containing adaptor protein)
- TLR2 (toll like receptor 2)
- TLR4 (toll like receptor 4)
- TLR6 (toll like receptor 6)
- TLR8 (toll like receptor 8)
- TLR9 (toll like receptor 9)
- TNFRSF10A (TNF receptor superfamily member 10a)
- TP53 (tumor protein p53)
- TUBA1A (tubulin alpha 1a)
- TUBA4A (tubulin alpha 4a)
- TUBB4B (tubulin beta 4B class IVb)
- TWF1 (twinfilin actin binding protein 1)
- VAV1 (vav guanine nucleotide exchange factor 1)
- WAS (WASP actin nucleation promoting factor)
- WASF2 (WASP family member 2)
